# mmu-miR-7240-5p

Organism: Mus musculus
Source: DIANA-TarBase v9

Targets supported by HITS-CLIP (5):
Atp13a3, Arid2, Ppfia1, Lgmn, Pbx2
